Organism: Xenopus laevis
Source: Gene Ontology annotations
Aspect: molecular function
Evidence codes: IEA electronic annotation; ISS sequence or structural similarity

Genes annotated directly (1):
- mocs3.L (molybdenum cofactor synthesis 3 L homeolog): enables, IEA; ISS

Genes annotated directly: enables, IEA (5):
mpst.L, tst.L, tst.S, mpst.S, lias.S

Further genes annotated to more specific terms (2):
tstd1.S, nfs1.L

GO term: sulfurtransferase activity
Catalysis of the transfer of sulfur atoms from one compound (donor) to another (acceptor).
Identifier: GO:0016783
Synonyms: sulphurtransferase activity
Parent terms: is a transferase activity, transferring sulphur-containing groups
Child terms with annotated genes: thiosulfate-cyanide sulfurtransferase activity (4); lipoate synthase activity (1); cysteine desulfurase activity (1); thiosulfate-thiol sulfurtransferase activity (1); molybdopterin-synthase sulfurtransferase activity (1)
